Gene list: Enterobiasis
Species: Homo sapiens
Database: Enrichr library Rare Diseases AutoRIF Gene Lists
Set type: genes associated with a disease
Resource: https://amp.pharm.mssm.edu/geneshot/

Genes (45):
ADM, AFP, AGA, ANG, APC, BAD, BAX, BCR, BIRC5, CCS, CD4, CFP, EPRS1, F2, F3, FAP, FOXP3, FYN, GAN, HIRA, IDE, ITCH, KIT, KLHL27, MAL,
MARCO, MARS1, MCU, MIF, MLN, MYC, PARVA, PIP, POLL, PREP, PTGS2, REN, RIDA, SRI, STH, TCF3, TECR, TLE5, TNF, XIAP
